# urogenital papilla

Organism: Danio rerio
Source: ZFIN single-gene phenotypes, by affected structure or process
Aspect: zebrafish anatomy

A protuberance in front of the gential pore and behind the vent. Mature females have a well developed urogenital papillae whilst in mature males it is poorly developed.

Genes whose perturbation gives this phenotype (3):
- cyp11a1.2 (cytochrome P450 family 11 subfamily A member 1, tandem duplicate 2): (protruding) cyp11a1.2<ihb317/ihb317> (AB) ZDB-PUB-211222-9
- cyp11c1 (cytochrome P450, family 11, subfamily C, polypeptide 1): (decreased size) cyp11c1<ihb284/ihb284> (AB) ZDB-PUB-200403-205
- cyp17a2 (cytochrome P450, family 17, subfamily A, polypeptide 2): (decreased size) cyp17a2<zf3680/zf3680> (AB) ZDB-PUB-220624-2

Identifier: ZFA:0001118
Synonyms: anal papilla; anal papillae; genital papilla; UGP; urogenital papillae
Parent terms: is a surface structure; part of reproductive system
